Organism: Mus musculus
Source: RegNetwork

Targets (41):
Cav3 Cul1 Cul2 Dmd Egln3 Elavl1 Fbxo32 Fgf10 Fgf4 Grip1 Igf2 Igfbp5 Lmod2 Mapk11 Mapk12 Mapk14 Mstn Myf5 Myf6 Myocd Myod1 Myrf Ndn Pax3 Prmt5
S100b Setd3 Ski Skp1 Smarca4 Smarce1 Srf Taf3 Tbpl2 Tcf3 Timp2 Tnf Tshz3 Ubc Wnt3a Zhx2

Regulator: Myog (myogenin)
